Organism: Mus musculus
Source: singleCellBase
Tissue: Gland

Markers, PMID 30089273 (4):
Atf4, Cebpb, Cebpd, Yy1

Markers, PMID 30283141 (4):
Cd24a, Krt18, Krt19, Krt8

Markers, PMID 30283141 (4):
- Krt8 (keratin 8)
- Krt18 (keratin 18)
- Cd24a (CD24a antigen)
- Krt19 (keratin 19)

Markers, PMID 33120014 (5):
Esr1, Foxa1, Gpx3, Pgr, Prlr

Markers, PMID 29225342 (3):
Aldh1a3 Cd14 Kit

Markers, PMID 33120014 (3):
Cd14 Kit Lalba

Markers, PMID 33382976 (4):
- Aldh1a3 (aldehyde dehydrogenase family 1, subfamily A3)
- Cd14 (CD14 antigen)
- Kit (Kit proto-oncogene receptor tyrosine kinase)
- Krt18 (keratin 18)

Markers, PMID 30089273 (2):
Krt8 Ly6a

Markers, PMID 33382976 (4):
- Epcam (epithelial cell adhesion molecule)
- Esr1 (estrogen receptor 1 (alpha))
- Pgr (progesterone receptor)
- Prlr (prolactin receptor)

Cell type: Luminal cells, Gland
Subtypes: ER+ luminal cells; Luminal mature cells; Luminal progenitors; Mature luminal cells
Papers: Single-Cell Transcriptomes Distinguish Stem Cell State Changes and Lineage Specification Programs in Early Mammary Gland Development | Single-cell transcriptomics of 20 Mouse organs creates a Tabula Muris | Limiting Self-Renewal of the Basal Compartment by PKA Activation Induces Differentiation and Alters the Evolution of Mammary Tumors | Differentiation dynamics of mammary epithelial cells revealed by single-cell RNA sequencing | AP-2gamma Is Required for Maintenance of Multipotent Mammary Stem Cells
